Set: PTPRC
Species: Homo sapiens
Database: Harmonizome dataset DEPOD Substrates of Phosphatases
Description: protein tyrosine phosphatase, receptor type, C. The protein encoded by this gene is a member of the protein tyrosine phosphatase (PTP) family. PTPs are known to be signaling molecules that regulate a variety of cellular processes including cell growth, differentiation, mitosis, and oncogenic transformation. This PTP contains an extracellular domain, a single transmembrane segment and two tandem intracytoplasmic catalytic domains, and thus is classified as a receptor type PTP. This PTP has been shown to be an essential regulator of T- and B-cell antigen receptor signaling. It functions through either direct interaction with components of the antigen receptor complexes, or by activating various Src family kinases required for the antigen receptor signaling. This PTP also suppresses JAK kinases, and thus functions as a regulator of cytokine receptor signaling. Alternatively spliced transcripts variants of this gene, which encode distinct isoforms, have been reported. [provided by RefSeq, Jun 2012] (NCBI Entrez Gene Database, 5788)
Link: http://www.koehn.embl.de/depod/showp.php?gene=PTPRC
Set type: phosphatase
Association: substrate-phosphatase associations from curation of literature and protein informatics databases
Measurement: association by data aggregation

Genes (9):
- CD247 (CD247 molecule)
- FYN (FYN proto-oncogene, Src family tyrosine kinase)
- JAK1 (Janus kinase 1)
- JAK2 (Janus kinase 2)
- JAK3 (Janus kinase 3)
- LCK (LCK proto-oncogene, Src family tyrosine kinase)
- LYN (LYN proto-oncogene, Src family tyrosine kinase)
- SKAP1 (src kinase associated phosphoprotein 1)
- TYK2 (tyrosine kinase 2)
